cell division
Canis lupus familiaris, Gene Ontology annotations

The process resulting in division and partitioning of components of a cell to form more cells; may or may not be accompanied by the physical separation of a cell into distinct, individually membrane-bounded daughter cells.

Identifier: GO:0051301
Parent terms: is a cellular process
Child terms with annotated genes: cytokinesis (78); asymmetric cell division (6); stem cell division (9); forebrain ventricular zone progenitor cell division (2); embryonic cleavage (3); spermatocyte division (1); neuroblast division (6); symmetric cell division (1)
Aspect: biological process
Evidence codes: IBA biological aspect of ancestor; IEA electronic annotation; ISS sequence or structural similarity

Genes annotated directly (5):
- ANAPC7 (anaphase promoting complex subunit 7): involved in, IBA; IEA
- BIRC5 (baculoviral IAP repeat containing 5): involved in, ISS
- CDC16 (cell division cycle 16): involved in, IBA; IEA
- CDC27 (cell division cycle 27): involved in, IBA; IEA
- GNAI2 (G protein subunit alpha i2): involved in, ISS; IEA

Genes annotated directly: involved in, IEA (37):
STAG1, IST1, RGS14, STAG2, CKS2, ZWILCH, SSNA1, KLHL22, VPS4A, LOC119868838, GNAI3, SPART, CDC25B, DSN1, CDC25C, SPC25, KNL1, SPAG5, A0A8I3RX24, SKA1, LOC102156180, SKA2, A0A8I3RTC5, ANAPC4, GNAI1,
CKS1B, CDC23, SPC24, CHMP1A, STAG3, CDC25A, LZTS2, CDC6, NDC80, KIF14, BABAM2, NCAPD3

Further genes annotated to more specific terms (94):
A0A8I3NVG1, A0A8I3NWU9, A0A8I3PC87, A0A8I3PSU8, A0A8I3RZD0, A0A8I3S0P2, AFMID, AKNA, ALKBH4, ANK3, ANLN, ANXA11, ARHGEF2, ARL3, CENPA, CEP55, CHMP2A, CHMP2B, CHMP3, CHMP4A, CHMP4C, CHMP7, CIT, CNTROB, CUL7,
DCT, DCTN3, DIXDC1, DOCK7, DPPA3, ECT2, EFHC1, FUT9, GNL3, INCENP, ING2, INSC, IQGAP1, IQGAP2, IQGAP3, JTB, KIF20A, KIF4A, KLHDC8B, LIF, LOC100683373, LOC102153978, LOC102154266, LOC119864915, LOC119868166,
LUZP1, MAP9, MITD1, MTMR3, MTMR4, MYH10, MYH14, MYH9, NUMBL, PADI6, PDCD6IP, PLEC, PLK1, POFUT3, RAB10, RAB35, RACGAP1, RHOA, RHOB, RHOC, ROCK1, ROCK2, RTKN, SAPCD2, SEPTIN1,
SEPTIN10, SEPTIN12, SEPTIN14, SEPTIN7, SHCBP1L, SNX18, SNX33, SNX9, SPAST, SPIRE1, SPIRE2, STRA8, TCAIM, TDRD12, TGFB2, UNC119, WASHC5, WWTR1, ZFYVE26
